NONHSAG022087
Homo sapiens, miEAA, NPInter mature

microRNAs (4):
hsa-miR-324-3p hsa-miR-6835-3p hsa-miR-330-3p hsa-miR-615-3p
